Organism: Drosophila melanogaster
Source: Alliance of Genome Resources disease annotations
Evidence codes: IEA electronic annotation

Associated genes (1):
- bchs (blue cheese): implicated, CEC (Df(2L)cl7|bchs<58>) PMID:26639035; CEA (Df(2L)cl7|bchs<58>) PMID:26639035; CEA (bchs<58>) PMID:26639035 | implicated via orthology, IEA based on WDFY3 (Hsa)

Disease: primary autosomal dominant microcephaly 18
A primary microcephaly that has material basis in heterozygous mutation in the WDFY3 gene on chromosome 4q21.
Identifier: DOID:0070295
Synonyms: MCPH18; WDFY3-related disorder
Parent terms: is a autosomal dominant primary microcephaly
